Organism: Bos taurus
Source: Gene Ontology annotations
Aspect: biological process
Evidence codes: IEA electronic annotation

Genes annotated directly (1):
- FERMT1 (FERM domain containing kindlin 1): involved in, IEA

GO term: negative regulation of timing of anagen
Any process that stops, prevents, or reduces the frequency, rate or extent of timing of anagen, the growth phase of the hair cycle.
Identifier: GO:0051886
Parent terms: is a negative regulation of hair follicle maturation; is a regulation of timing of anagen
Regulates: negatively regulates anagen
